# SG in dysgranular insular cortex

Organism: Homo sapiens
Source: Harmonizome dataset Allen Brain Atlas Prenatal Human Brain Tissue Gene Expression Profiles
Set type: tissue
Association: gene-tissue associations by differential expression of gene across tissues
Measurement: gene expression by microarray

High expression (1610):
LRRC19, SLC9A3, P2RX1, ZNF322, NCAN, CCL8, RBM38, EPB42, NUDT4B, NOG, C1orf220, CD19, TLR5, XRCC2, P4HB, PIM1, HBA1, TXNDC15, P2RX7, OR2A12, SLC25A37, EPB41, NUDT4, SLC25A39, IL15RA,
HBE1, ALAS2, TSPAN32, PKD1L2, YOD1, HLA-C, CABP7, CDHR1, HEMGN, FBXO40, HLA-L, DCAF12, KRT1, SLC25A30, PIDD1, KLF17P1, HBB, PC, MAML3, SMAD9, CTSO, NFE2, MBNL1, HBA2, TENT5C,
RELN, MPP1, TIMP3, ARPIN, HBG1, TSSK2, SELENBP1, CYP3A7, SORBS1, PIK3R4, ZNF502, CCN4, RAB30, LGALS12, SLC4A1, AIM2, GYPB, GSPT1, SLC35A4, SLC16A9, ADIPOR1, TMEM45B, ERP27, HBZ, PLA2G4A,
TNFRSF10D, NCF1, TMEM184C, AHSP, RBPMS, PIEZO1, NDNF, DUSP1, CLEC4E, CRX, LCP1, HLA-B, CDC27, PSMB4, ISG20, HBM, LILRB1, BPGM, TRIM58, GVINP1, MAML2, SLC10A7, TENM1, IPO11, IL23A,
FAM167A, ABCB1, TNFRSF10C, OSCAR, LPCAT1, PRDM1, ZNF7, PRR5L, MSX2, MOCS1, TICAM2, SOX7, FLJ45513, ZNF664, RRBP1, PGF, BCAR3, FGFR1OP2, CDK2AP1, HLA-J, COG2, TCP11L2, FAM78A, IL11RA, MTCP1,
ZNF366, HLA-A, VEGFC, NPL, GBP5, GCNT4, JUN, ERMAP, UVSSA, ACKR1, MIER3, TRIM69, HEY1, SFRP2, GNAT2, MYCT1, B3GAT1-DT, PLEKHF1, HBBP1, BLVRB, SEMA6A, LIAS, CAPN9, AIF1L, WRAP73,
COBLL1, HLA-G, CDYL2, CFI, CEMIP, OGFRL1, SLC60A2, PCOLCE, SERPINA11, SRPX2, MYL4, CYP3A5, CDH5, PLEKHM1, LAMC1, PCDHB12, CTCFL, RNF6, TAS2R1, LRRC8A, ASAP1, PLEK2, CPB1, FOS, CEACAM1,
PRCP, SLC38A11, TNFSF10, ZNF740, CPM, MARCHF8, MED26, PLEKHG7, ITM2A, VIRMA, EIF3I, CYP1B1, ID3, MMP28, PDIA4, LRRC70, C4A, F3, SLC26A2, GLUL, DPT, S100A3, SSUH2, MS4A14, FRMD6,
FMOD, ZFP36, DOCK6, HERC2P2, VIM, IGF1R, GAPVD1, OAS1, GYPC, HCAR1, EFHD2, PTTG1IP, GIMAP8, ZNRF3, COL15A1, TRIM10, TSPEAR, MSX2P1, SLC3A2, COL6A2, INAVA, OSGIN2, ATF6, AQR, MAGEA2,
RDH11, TMEM59, RBM44, CLCN3, MOB1B, RBBP4P1, SLC71A2, LCAT, WFIKKN2, MR1, CCL2, ATOH8, LYL1, ST6GALNAC3, C22orf31, SLC8B1, FLVCR2, HLA-E, ABCC13, TFRC, CD34, WNT2B, MIMS2, PCYT1A, INA,
COL6A1, CMTM7, MOGAT1, ABCA9, TMEM236, ABCG2, FAXDC2, TGFBR2, STOM, EHMT1, FDPS, AEBP1, LXN, TANK, ERBIN, ZC3H12A, FOXL2, GYPA, ITIH2, IL16, SLC37A2, APLNR, ASB9, TJP2, FETUB,
CASTOR3P, CES1, ARFGEF2, TOR1AIP2, TLCD5, TOR4A, ITIH5, COL28A1, RECQL, MAN1A1, UNC5B, MTURN, APLP2, HBD, TEX15, LOC100190986, CPED1, ERAP1, SLC31A1, LUM, DAP3, GSTK1, SLC35D1, TSPEAR-AS2, WNK1,
SPINK5, SUSD3, SERTAD2, HLA-F, UGT2B10, PDLIM1, PLSCR4, HYAL2, TGM2, ROBO4, IL21R, ERG, RAB37, ACKR3, GLRX5, SLC6A10P, NID1, SBF1P1, HHATL, UCMA, YIF1A, SLC39A8, DMRTC2, TRIM5, GUCD1,
PROCR, CHRAC1, DDX10P2, CTSK, WNK4, TNFRSF14, MXRA5, GADD45A, TMEM255B, CD28, EGFL8, KRT7, TFCP2L1, PDE4DIP, SHROOM1, AP3B1, C7, JRKL, SLC38A5, CLEC14A, SAMD3, SQOR, XK, HAP1, TMC1,
CGNL1, EDN3, SCGB1D1, CD48, ECM1, FOXF2, LOC100049716, PLAUR, PPP1R36, LAMC3, XYLB, CETP, SLC27A6, NFKBIA, CYP7B1, MRC1, RMDN1, LOC730268, SLC14A1, SIGLEC11, DMTN, MRGPRF, DISC1, WIPI1, XAF1,
TRABD2A, OLAH, SNAI3, ZC3HAV1, TMEM37, CASP8, TCF12, S100A8, ITPR3, NHEJ1, PRELP, AOAH, MYORG, LPAR6, TBCK, ARSI, COL4A2, NFKB1, SDHD, ADCYAP1R1, PDE8A, ADGRA2, MS4A4A, F13A1, IL1R1,
PIGW, TRAPPC3L, OMD, SHQ1, OAS2, POGLUT2, A4GNT, ITGA11, ATF7IP, NR6A1, MBOAT2, PLCL1, TM4SF1, ZNF503-AS1, CXCL12, GNGT2, AGO3, RAMP3, IER2, CCNDBP1, C1QTNF3, DAB2, NFE2L1, IL6R, CYP3A4,
FAM107A, RBM27, MTDH, CLEC4A, EMCN, KLF2, SLC25A24, GPX7, UGT2B28, TCIRG1, SEPTIN6, RPS6, PIK3IP1, FBN1, KDELR2, MS4A6A, EIF1, GOLGA4, PDZK1IP1, COL3A1, UGT2B7, GABRP, MBNL3, COL1A1, SURF4,
CCL19, NID2, SCARF1, SELE, LDLR, AGR2, IFNAR1, PPIB, TEK, CHFR, DIPK2B, CABLES2, SBK1, LYVE1, ABCC4, ACSL5, SCAND2P, ZNF280D, CEP128, CD14, TNN, MCMDC2, FSCN3, RGS5, EXOC5,
C1QTNF6, TMBIM1, ITLN1, CLDN5, SGO2, USHBP1, TPCN1, LMTK2, SPG7, CD84, MAP2K3, SLC38A10, RASSF10, LOC727799, YBX3, EIF3K, SMAD1, EMP1, AGTR1, SLC7A9, CD70, ERLEC1, GNRHR2, ELOVL1, ADGRF5,
MARVELD3, RNASE1, RSRC2, GBP1, ZFAND5, FOXC1, PTPRB, OLFML3, ADCY4, APOL6, NCF1C, ATP13A4, CALU, GSC, CDV3, COL5A1, LGALS9, ASPN, PSMA7, CPZ, LOC729305, SMAD6, SLC25A32, POC1B, GIMAP6,
NFATC1, VWF, ALG13, MS4A15, COL1A2, HSPBAP1, ITPRIPL2, CCDC17, LAMB1, IL1RN, PSTPIP2, GPR107, SLC15A2, CASP5, PLEK, NEFH, CARMN, CALML6, LRP4, TGFBR3, C1S, TSPAN33, ZNF200, CD163, PTP4A2,
LAMA2, CNEP1R1, CYP4F11, TNS3, PTPRJ, TNFRSF19, GNLY, RPN2, SNX3, RIN2, PRRX1, OGN, USP12, SLC6A13, FLJ21408, TWIST2, FOXF1, FXYD5, FCGRT, PABIR1, PRND, MVP, C16orf89, ACP5, FBXL5,
L1TD1, MOSPD2, PAXIP1-AS2, TCP11, S100A4, ADGRF5P2, IFITM2, TM4SF18, ECSCR, TPPP2, NKG7, CASP4, TMEM132C, EIF4E2, CD248, APOL4, FGR, COL18A1, SEMA5A, HLA-H, ZNF699, GFAP, COLEC12, FLI1, GALNT1,
HIC1, GPR137B, QTRT2, TIE1, SMAGP, SHE, TLR4, CAPN12, YTHDF1, FIGLA, S100A9, SGCD, USP4, SRPX, SRGN, ABCA4, FADS1, TIMMDC1, MUSTN1, CCDC144NL, LIMS1, TXNIP, B3GNT9, BARHL2, TULP2,
TBC1D22B, ADAM10, NCF2, SRFBP1, SERPIND1, RHOBTB3, BATF, LOC100128816, IFITM1, GAB3, TMEM92, SDHAF3, NKAIN3, EMILIN2, TENT2, LINC00597, MMP14, LAPTM4A, ADAM12, B2M, SLCO6A1, SLC22A4, UGT2B11, SLPI, FBXO7,
EDNRA, RETN, GPR84, ANGPTL1, PRDM5, ANGPT1, STEAP3, CCT6A, ZNF773, CTSC, MARCO, ABCA6, LRRC17, HSPA12B, ARHGAP31, HSD17B4, LOXL2, ABCB6, CTSH, ARHGAP25, SOCS3, CPT1A, ELAC2, LILRB3, ACTA2,
PSD4, TCEANC2, NHLH2, SYNPO, SERPINH1, RHCE, GPR146, PRMT3, SLC13A4, COL26A1, CDKL1, SCGB1D2, MYLK2, IGF2BP3, SIDT1, GCNA, ESYT2, NOP9, STK38L, COL13A1, NUDT13, TMBIM6, SLC25A5P1, AFF2, DNM1P46,
CUEDC1, TNFRSF11B, PGA3, TARS1, IFITM3, ARHGAP9, ACE2, FOSB, SEPTIN9, ADGRL4, AIMP1, GTF2IP1, ACCS, KHDRBS1, KIFBP, VSIG4, PDE6A, CCDC47, MDM2, SLC7A5, CFHR3, CSNK2A2, C2, LMCD1, TRIM52,
S100A11, WDR90, MSX1, HCP5, LILRB5, DNAJB6, KDM7A, FKBP7, NXF2, ERBB4, LRGUK, GIMAP7, PODXL, MSRB3, AHCYL2, F10, IFI16, CLEC16A, HTR1F, SIRAL2, CTSS, FAM20A, TBC1D4, MST1R, PCBP4,
TNC, CMTM6, ST6GALNAC2, ANXA7, SLC6A20, CYSLTR1, AQP3, FN1, ID1, RRN3P2, RAB7B, ANXA13, SLC2A1, KAT7, IL3RA, ORAI1, PLA1A, KLC1, IGF2, DCN, PRTG, UBE2L3, STAT6, LOC100288860, OSR1,
CERS3, CCND1, LNPEP, GIMAP4, EMC3, ELK3, INSM2, IL32, CCT6A2P, ZZZ3, RASGEF1B, GPM6B, ERMN, COPB2, LILRB4, SLC25A44, ZBTB25, NDE1, GXYLT2, DEGS1, ALPK2, ZDHHC6, ZNF883, CASP10, RIOK3,
SLFN5, PAGE5, LANCL3, GALM, SPANXA1, CEP112, XIRP2, PCDH12, RAP2C, RBBP4, CCL14, AP4E1, BMP6, GPR183, ROR1, COPZ2, ABCC9, CFLAR, POLK, RPL4, DBT, C1QA, CD93, ACSM5, LINC00689,
CYTL1, AMOTL1, ZNF106, C1orf116, OR2A2, GZMA, BTBD8, SLCO2B1, PTGDS, FAM120A, TGFB3, PAMR1, NXF5, CLEC7A, LATS2, GASK1A, PLS1, CCDC186, PCDH18, CYB561A3, SLC41A1, LPAR1, METTL2B, TNFSF15, CD36,
SCG3, FAM174B, RDH10, PPIG, PPIF, TPM2, DEGS2, MAMDC2, C6orf62, DNMBP, MED9, CD3D, VDAC2, KLF4, RPL6, LMO2, JAK3, AGT, SPACDR, RNF43, OTX1, HBQ1, ROR2, PRPH, BCL6B,
GSDMD, MAGI2, BST2, LOC729603, PGR, BCAP29, VSTM4, IFI44L, LINC00470, TBX1, FAM124B, AFAP1L2, ATG14, MBTPS2, P3H1, IL13RA1, LMAN1, CEP250, CRIPTO, ID4, CAVIN1, ICAM2, SLC35F6, IFIT2, TNFRSF1A,
ACSS3, ADAM17, ITGBL1, ALDH1A1, CAVIN2, C8orf44, ZNF776, SEC22B, BMP2K, LIPA, TWIST1, CAT, LCP2, CCDC158, GNRH1, THSD1, MGC39545, CACNG1, ZNF665, C15orf62, HLA-K, NXPH4, SLC33A1, P2RY12, MAF,
SLC25A3, SP110, CTBS, EPS8, ALDH6A1, GMPR, SH3BGRL, ZNF652, MECR, UPP2, CCRL2, MICAL2, PURA, RBMS1, GGT5, CFH, CLIC4, TFEC, ARHGAP29, DIS3, SLC35G1, ITGA6, PAGE2, GFI1B, AFMID,
ARHGAP22, PRKD1, KANK1, ID2, TIPARP, TUT7, RTRAF, CLTRN, TRIM34, TLE1, EDEM1, PLEKHA3, CAVIN3, NIBAN1, CANX, NGFR, HEY2, SPARC, LINC02381, DCAF7, JUNB, ACTG2, SEPTIN7, RIPK4, FZD5,
NUDT16, PDIA5, CCR5, HERPUD1, AMIGO2, ERLN, SEC14L1, SDF4, NAT16, RHPN2, ATP11A, RALGPS2, CBR1, ANP32A, EIF5B, KLRF1, FCGR3B, GYS1, FCER1A, ZBTB46, TBCEL, MSMO1, CXCL8, VGLL4, RETSAT,
ING2, SHISA3, OMA1, IGIP, EBLN2, ABHD5, CXCL3, ZNF22, HCG9, MEPCE, POGLUT3, SCML1, ZFX, SERF2, SF3B1, TSR1, GIMAP2, SOX17, DDX3X, TXK, MSI1, ARHGAP42, OLFML1, SFN, EVC2,
ZC3H4, GPX8, NECTIN2, CYBB, CD53, LOC439933, HPGDS, ITPKB, KIF1B, ASIP, TLCD2, KDSR, GTSF1, ANGPTL7, MLH3, SCPEP1, OR2K2, IRF2BP2, DRC3, NRG2, MATN3, RAB21, PLCD4, HMGA2, B3GNT5,
GSTM2, PLBD1, ACRBP, CTPS2, RFESD, PRRX2, HMOX1, MYLK, TBX15, CNPY2, CD68, EFNB1, LRP5L, HAVCR2, EVC, TMEM129, LOC653513, RLIMP3, ADD3, RNASE2, BAG3, IGFBP5, KCNN2, SOX6, ACOT11,
CABS1, MMP1, WDFY4, EFCAB14, EFHD1, ZNF717, CD300LF, HTRA3, AOPEP, PURB, LOC730110, KDR, WDR5B, CYTH3, CCDC87, PABPC1, CTSF, LINC01558, EHD2, POGLUT1, APCDD1, DPAGT1, SCIMP, TBC1D9B, RPLP0P2,
TPSAB1, LYLDT1, SSC5D, MED20, ABCA1, CD81, ZNF300P1, TMEM117, PMEL, ADAP2, SNX2, MYL12A, SMAD5-AS1, CMBL, MYOF, LINC00671, RIPK2, NUPR1, KIF14, DDX28, LINC00242, FGD5, EFCC1, CDK19, CNGA3,
IGFBP7, MROH1, GLB1L2, FGFBP2, CS, DYSF, STEAP1B, CIRBP-AS1, CAPN8, PAN3, IQGAP1, SPANXD, TMEM100, CAPN2, RAC2, GPRC5B, SEMA3F, TAGLN2, CTAGE9, HUWE1, GPER1, CRABP2, ANO1, EHD4, TRAM1,
FBXO34, IQCF6, MMRN1, CYP4V2, PTGDR, SYCP2, LHFPL6, RIOX2, XBP1, KLK8, LEF1, PXDNL, LOC727820, GUF1, KIAA1210, UBA7, LAMP2, GEMIN4, ITPR2, RGPD8, APOBR, PSMD5, MAP3K20, NCR3, TESC,
LINC00619, CTHRC1, STAT3, TTC17, EIF3IP1, PAM, ESAM, IFI44, KTN1, ZNF295-AS1, CD99, PLEKHO2, CPT2, BHLHE40, NOX5, ZNF91, HDGFL2, WIPF1, UVRAG, CSTF1, FLNC, IL6ST, SIPA1L2, RLIM, XPNPEP2,
FAM135B, PGM5-AS1, SPP1, LY96, GINM1, TCF4, DNAJB11, BRWD3, COL12A1, EFNA1, DIO2, CEMIP2, CHST7, SGCB, RPL3P2, TRH, BNIP3L, BBS9, MITF, MOV10, IGFBP1, RHBDF1, TRAM2-AS1, MED4, CHIT1,
SLC25A5, LOC100128398, EYA3, CAVIN4, FEZ2, TDRD1, GPC3, ISOC1, DHRS4, CASTOR1, TP63, FBLN1, CTAGE15, SPRY2, IRAK3, LTB, MTIF3, KPNA1, BMS1P4, ACP1, SAMD9L, LINC00472, UTP20, ACSS1, FAM86C2P,
CXCR4, GMFG, KCNE4, ZNF252P, RHOA, ACACA, P4HA2, PRDX4, THSD4, FBXO30, LRRC8C, RIPOR2, TPSD1, GPNMB, MALT1, FEM1B, DAND5, ZNF735, TMCO2, VEPH1, AFAP1-AS1, LARP7, TAS2R46, CD9, HECTD3,
CNTRL, DTWD2, MNAT1, DPP8, GIMAP5, SLC38A4, ZEB1, KIF1C, OLFML2A, TMEM164, TPR, SLC22A6, SLC27A1, CMAHP, STXBP2, ZNF684, GNG11, TFPI2, RHBDF2, SKIC8, PLAC8, TAMALIN, STAB1, FBXO11, GRAP,
EML4, SLC35A5, NPC2, FAT1, CALD1, TRPM5, MGST2, GIMAP1, FZD6, LOC114224, TPT1P4, CD180, CTSG, CYB5A, ITGA1, LINC00471, CHP2, NMI, EZH1, AHNAK, SCAF11, PECAM1, FTSJ1, DIABLO, MYO10,
NR4A1, ZNF2, MAB21L1, ANXA1, FBLN5, EMX2OS, UGT2B17, ARFIP1, PGPEP1, DDR2, IRF1, HEXA, CSTB, COL4A6, TBX2, NCF4, TRPV1, TCL1A, SLC10A2, ARLN, SELENOF, CSF2RA, PAPLN, DIAPH2, P2RX4,
HNRNPF, CSRNP1, AKAP1, EVA1A, TMEM176B, ZNF621, SPATA42, DLEU7, CLOCK, AGPAT2, MPEG1, ALX3, ODR4, GADD45B, CPNE9, TPT1, ZKSCAN2, RAB13, EVA1C, TGFB1, FSTL5, GINS3, MIR155HG, NLRC5, MYO1C,
RRP36, UACA, TIMP1, FCGR3A, STAP1, CD2AP, CTAGE10P, EIF2D, CALCOCO2, PURG, ANXA5, KERA, LOC729652, BMP5, IMPACT, MGP, CCDC178, BTD, ELF4, ARL8B, MSI2, OSMR, RGS20, SLC7A11, PIAS2,
NWD1, APOL2, EDN1, PDGFC, PAH, ARRDC4, PKNOX1, BMP4, CRTAP, MAGT1, PLEKHH3, PYGM, EEIG1, CFAP47, TCTN3, SCN4B, NYNRIN, NCOA4, SIGLEC7, MYL11, GIGYF2, CSF1R, GNG5, DPPA4, OTUD5,
WAPL, VWA2, LSM14A, UFSP2, TBL1Y, USP51, TSPAN3, FBLN2, TTN, ERCC6L2, MPDZ, CTAGE4, CLEC3B, ANGPTL8, STARD5, PRKAA1, ORAI3, VAMP5, KDM7A-DT, MFSD8, FAM181B, ATP5PB, TCN2, E2F4, TLR7,
CNP, NXPH2, IL7R, SNTA1, TBC1D8B, RPL3, DDR1, ENTPD1, GSX2, BTN3A2, IFITM4P, DOCK2, RANBP6, RABL6, GATA6, ING3, CDKN2B, HSD17B8, ZNF254, UBE3D, VPS37A, TRHR, RGS10, TGFBI, SPRR1B,
MFSD1, FOLR2, SOD3, P2RY14, CDC14A, ENPP6, CPN1, ARID3A, ZMYM5, CD52, SNTB2, OIT3, WSB1, H3-5, NAB1, CMTM3, SWI5, ELAC1, NBN, PPP3CA-DT, CDNF, LOC391722, ZNF840P, DYNC1LI2, FAP,
GALR2, MLEC, RFC1, ZNF136, AOC3, RFXAP, ZNF184, RNASET2, PPP1R1C, NFAT5, ZNF85, UAP1L1, MRAP, PLOD1, ULK4, OR10G7, PDGFD, CASP6, PIP4K2A, CD164, SP1, RSPO3, ADAM15, GLUD1, DNAJC13,
ASAP3, IL17REL, CALHM2, POFUT2, SMOX, CCM2L, ELP1, ECM2, ZBTB2, FXR2, NKD1, LRG1, GRSF1, AIRIM, SH3TC1, YME1L1, ATP13A3, CENPO, SMG1P7, IL10, DLD, MTRF1L, NXPH1, ALG14, FAM120AOS,
SIAH2, ZNF430, ARHGEF35, PROKR2, PCBP1-AS1, TAGLN, ITGB7, SREK1IP1, FHL5, XPNPEP3, PLEKHB1, SUCNR1, RAB10, ZNF607, TMED6, PPARD, ARAF, SYTL3, STK3, SLC15A3, MON2, SPATS1, PCDHGB4, RNASE6, ALDH1A3,
PHAF1, FCN3, LOC100133315, GMDS, GREB1, GLIS1, ZCCHC24, FBXL7, RLBP1, SERTAD3, ZFR, GXYLT1, BMPR1B, TRMT6, EEPD1, NTRK1, LOC644006, INTS4, KCNJ2-AS1, LPAR4, IFIH1, PCBP1, CHKA, ANXA6, LOC649294,
PTPN1, C3, DAG1, MALL, FLJ42393, CACNA2D4, RAI14, SLC7A7, TNFRSF11A, LOC441455

Low expression (28):
- SENP5 (SUMO specific peptidase 5)
- LINC01126 (long independently transcribed non-coding RNA 1126)
- UBAP1L (ubiquitin associated protein 1 like)
- TUBB8 (tubulin beta 8 class VIII)
- GOLGA8IP (golgin A8 family member I, pseudogene)
- ADAT2 (adenosine deaminase tRNA specific 2)
- DND1P2 (DND microRNA-mediated repression inhibitor 1 pseudogene 2)
- NAF1 (nuclear assembly factor 1 ribonucleoprotein)
- LSMEM1 (leucine rich single-pass membrane protein 1)
- ZNF563 (zinc finger protein 563)
- RNF167 (ring finger protein 167)
- OR2T8 (olfactory receptor family 2 subfamily T member 8)
- PRKAA2 (protein kinase AMP-activated catalytic subunit alpha 2)
- CAAP1 (caspase activity and apoptosis inhibitor 1)
- KDM8 (lysine demethylase 8 (putative))
- FAM131A (family with sequence similarity 131 member A)
- CUZD1 (CUB and zona pellucida like domains 1)
- SLC5A2 (solute carrier family 5 member 2)
- KRT38 (keratin 38)
- PSMD9 (proteasome 26S subunit, non-ATPase 9)
- ADAM29 (ADAM metallopeptidase domain 29)
- MREG (melanoregulin)
- ATXN1L (ataxin 1 like)
- TPTE2P6 (TPTE2 pseudogene 6)
- LOC730098 (uncharacterized LOC730098)
- GPR180 (G protein-coupled receptor 180)
- PRDM12 (PR/SET domain 12)
- MECP2 (methyl-CpG binding protein 2)
